# PMC6273696 F37

Organism: Homo sapiens
Source: Enrichr library PFOCR Pathways 2023
Set type: genes read from a pathway figure of a published paper
Resource: https://pfocr.wikipathways.org/

Genes (18):
ARAF, ATF1, ATF1-PS, BAD, BRAF, CRK, DOCK1, EIF4E, ELK1, FYN, GRB2, MOS, MYC, NFATC1, PXN, SRC, SRF, VRK2

Study: PMC6273696
